# 3-deoxy-7-phosphoheptulonate synthase activity

Organism: Candidozyma auris
Source: Gene Ontology annotations
Aspect: molecular function
Evidence codes: IEA electronic annotation

Catalysis of the reaction: D-erythrose 4-phosphate + H2O + phosphoenolpyruvate = 7-phospho-2-dehydro-3-deoxy-D-arabino-heptonate + phosphate.

Genes annotated directly (2):
- CJI97_001597: enables, IEA
- CJI97_003954: enables, IEA

Identifier: GO:0003849
Synonyms: 2-dehydro-3-deoxyphosphoheptonate aldolase activity
Parent terms: is a transferase activity, transferring alkyl or aryl (other than methyl) groups
